Gene set: hsa-miR-877-5p
Species: Homo sapiens
Database: Harmonizome dataset MiRTarBase microRNA Targets
Link: http://mirtarbase.mbc.nctu.edu.tw/php/detail.php?mirtid=MIRT037205
Set type: microRNA
Association: target gene-microRNA associations from low-throughput or high-throughput microRNA targeting studies
Measurement: association by data aggregation

Genes (173):
ADCY3 PPIL4 PABIR2 GRB10 EEF1A1 LEPR LINC02693 PAPOLA ACBD3 SLC39A1 SLC25A3 INTS1 RACK1 USP2 TET1 TUBB2B WBP11 VDAC1 SEC16A CMTM8 NOTCH2NLA DENND11 RPS6KB1 SREBF2 MPI
PHPT1 RNF167 PTGFRN SLC25A5 GLUL HMGA1 SH3GL1 AFF1 TXN2 MTMR14 FOXC1 NDE1 HUWE1 USP33 TEX264 RTL8C RUMY1 ZNF280B LARP1 OTUD7B UBC ZNF283 PSMD11 FBXL8 ACTA1
ECEL1 MICU1 EIF2AK2 AKAP1 NDUFB11 SMG1 H3C2 RPS27 H2BC13 UBR4 PTDSS1 MT-ND1 LRRC57 SLC25A1 CCND2 FBXO7 MTHFD1 ANP32A MLXIP IGF2 AP3S1 ZKSCAN8 TAF11 NUCKS1 ACTG1
ERF RNF41 ZBTB11 CDC50A DNAJB9 PROX1 CSTB UCHL1 SIGMAR1 ZBTB38 RAB1B ZNF174 MARCKS LARGE2 TUBB SYNPR ORC2 INPP4A CENPF ATP5PO MC4R SMCHD1 TOB2 FAM171A1 PLD3
USP30 PHLPP1 RNF126 LETMD1 TPP1 STAU1 NELFE RPL35 ARHGEF6 CDR2L MT-ND2 NACA LRRFIP1 RNASEK TMEM184B MEGF9 ETS2 MAPRE1 UBL5 SURF4 ARL9 CASC3 SEC24C EIF5A HMGB3
RPL23A CCNT2 DDX47 MAPK8 THRAP3 NR2F2 ATP5MC3 HSPA8 DGKD TMEM106B TBCC PRCC SRRM2 CHAMP1 PLK1 KMT2D SAP18 SQSTM1 ELF4 IGF2BP2 TUBA1B THRA PI4K2A CAB39 AGO1
CHD8 RPLP1 PTP4A2 PRND BRD2 HADH SORBS3 VPS26C CAMSAP1 TMEM147 TMX3 UBE2N TCF25 LNPEP TMEM167A NFAT5 MTMR3 HAND1 MEF2D SHISA5 HNRNPUL1 GORASP2 RC3H1
